# growth auxotrophic for aspartate

Organism: Schizosaccharomyces pombe
Source: PomBase single-locus phenotype annotations

Auxotrophy in which a cell is unable to synthesize aspartate, and therefore requires aspartate in the medium for vegetative cell growth.

Genes whose perturbation gives this phenotype (1):
- caa1 (aspartate aminotransferase): caa1-1 (partial_amino_acid_deletion, Not assayed or wild type, cell growth assay) PMID:31641022; caa1delta (deletion, cell growth assay) PMID:31641022

Identifier: FYPO:0007207
Synonyms: aspartate auxotrophy; growth auxotrophic for aspartate during vegetative growth; growth auxotrophic for aspartatic acid
Parent terms: is a auxotrophy
